Disease: Chromosome 15q, trisomy
Species: Homo sapiens
Database: DisGeNET, all sources
UMLS: C0795858
Class: Disease or Syndrome

Score below 0.1, mostly text-mined (7):
UBE3A, GREM1, ARSD, FOXO1, PRKN, MUL1, CBLL2
